GO term: sedoheptulokinase activity
Species: Mus musculus
Database: Gene Ontology annotations
Description: Catalysis of the reaction: ATP + sedoheptulose = ADP + 2 H+ + sedoheptulose 7-phosphate.
Identifier: GO:0050277
Parent terms: is a kinase activity; is a phosphotransferase activity, alcohol group as acceptor
Aspect: molecular function
Evidence codes: IBA biological aspect of ancestor; IDA direct assay; IEA electronic annotation; ISO sequence orthology

Genes annotated directly (1):
- Shpk (sedoheptulokinase): enables, IDA PMID:18775706; IDA PMID:19413330; IDA PMID:22682222; IEA; 2 more
